# CTP biosynthetic process

Organism: Sus scrofa
Source: Gene Ontology annotations
Aspect: biological process
Evidence codes: IBA biological aspect of ancestor; IEA electronic annotation

The chemical reactions and pathways resulting in the formation of CTP, cytidine 5'-triphosphate.

Genes annotated directly (2):
- CTPS2 (CTP synthase 2): involved in, IEA; IBA
- CTPS1 (CTP synthase 1): involved in, IEA; IBA

Genes annotated directly: involved in, IEA (9):
- NME9 (NME/NM23 family member 9)
- NME1 (NME/NM23 nucleoside diphosphate kinase 1)
- NME2 (NME/NM23 nucleoside diphosphate kinase 2)
- NME7 (NME/NM23 family member 7)
- NME4 (NME/NM23 nucleoside diphosphate kinase 4)
- NME6 (NME/NM23 nucleoside diphosphate kinase 6)
- A0A5G2QF48
- NME5 (NME/NM23 family member 5)
- NME3 (NME/NM23 nucleoside diphosphate kinase 3)

Further genes annotated to more specific terms (4):
- CAD (carbamoyl-phosphate synthetase 2, aspartate transcarbamylase, and dihydroorotase)
- UCK1 (uridine-cytidine kinase 1)
- UCK2 (uridine-cytidine kinase 2)
- UCKL1 (uridine-cytidine kinase 1 like 1)

Identifier: GO:0006241
Synonyms: CTP anabolism; CTP biosynthesis; CTP formation; CTP synthesis
Parent terms: is a nucleoside triphosphate biosynthetic process; is a pyrimidine ribonucleoside triphosphate biosynthetic process; is a pyrimidine ribonucleotide biosynthetic process; is a CTP metabolic process
Child terms with annotated genes: 'de novo' CTP biosynthetic process (3); CTP salvage (3)
